# regulation of catalytic activity

Organism: Sus scrofa
Source: Gene Ontology annotations
Aspect: biological process
Evidence codes: ISS sequence or structural similarity

Any process that modulates the activity of an enzyme.

Genes annotated directly (1):
- CAPN1 (calpain 1): involved in, ISS

Further genes annotated to more specific terms (25):
ACR, ADCYAP1, AIDA, ARHGEF2, ATP5IF1, CASS4, CDC20, ERRFI1, ESR1, FGF1, INS, JAK2, LEP, MT3, OAS1, PIK3R5, POPDC1, PPIA, PRKAR2A, RACK1, RALGAPA1, RHOA, SH3BP4, TIMP1, TRPV4

Identifier: GO:0050790
Synonyms: regulation of enzyme activity
Parent terms: is a regulation of molecular function
Child terms with annotated genes: positive regulation of catalytic activity (17); negative regulation of catalytic activity (8); regulation of adenylate cyclase activity (1); regulation of hydrolase activity (10); regulation of transferase activity (13); regulation of oxidoreductase activity (3); regulation of ribonuclease activity (1)
